Occlusion and stenosis of precerebral arteries
Homo sapiens, Enrichr library PheWeb 2019

Set type: genes mapped to variants associated with a trait
Resource: http://pheweb.sph.umich.edu/

Genes (20):
ATP2B4, CACUL1, DNAH5, GALR1, GPR26, GRM7, HPS1, HUNK, ITSN2, KCNN3, LYN, MSR1, NCOA1, PLA2G4A, RBL1, SLC22A16, SLITRK1, SNTB1, ZNF518B, ZNF532
